pyrroloquinoline quinone binding
Pseudomonas aeruginosa PAO1, Gene Ontology annotations

Binding to pyrroloquinoline quinone, PQQ, the coenzyme or the prosthetic group of certain alcohol dehydrogenases and glucose dehydrogenases.

Identifier: GO:0070968
Synonyms: PQQ binding
Parent terms: is a carboxylic acid binding; is a heterocyclic compound binding
Aspect: molecular function
Evidence codes: IEA electronic annotation

Genes annotated directly (1):
- exaA (quinoprotein ethanol dehydrogenase): enables, IEA
